LINC02028
Homo sapiens, Enrichr library lncHUB lncRNA Co-Expression

Set type: genes whose expression correlates most with the named gene across public RNA-seq samples
Resource: https://amp.pharm.mssm.edu/lnchub/

Genes (100):
- FTCD (formimidoyltransferase cyclodeaminase)
- ITIH1 (inter-alpha-trypsin inhibitor heavy chain 1)
- ALB (albumin)
- SAA4 (serum amyloid A4, constitutive)
- FETUB (fetuin B)
- DAO (D-amino acid oxidase)
- UGT2B10 (UDP glucuronosyltransferase family 2 member B10)
- ARID3C (AT-rich interaction domain 3C)
- SERPINA4 (serpin family A member 4)
- CPB2 (carboxypeptidase B2)
- SPRYD4 (SPRY domain containing 4)
- F7 (coagulation factor VII)
- MASP2 (MBL associated serine protease 2)
- MTHFS (methenyltetrahydrofolate synthetase)
- SLC10A1 (solute carrier family 10 member 1)
- PHYH (phytanoyl-CoA 2-hydroxylase)
- PFKFB1 (6-phosphofructo-2-kinase/fructose-2,6-biphosphatase 1)
- SLC38A3 (solute carrier family 38 member 3)
- RBP4 (retinol binding protein 4)
- ST20-MTHFS (ST20-MTHFS readthrough)
- ACOT12 (acyl-CoA thioesterase 12)
- CYP8B1 (cytochrome P450 family 8 subfamily B member 1)
- PROZ (protein Z, vitamin K dependent plasma glycoprotein)
- ARG1 (arginase 1)
- CYP4F2 (cytochrome P450 family 4 subfamily F member 2)
- LEAP2 (liver enriched antimicrobial peptide 2)
- HSD17B6 (hydroxysteroid 17-beta dehydrogenase 6)
- CCL16 (C-C motif chemokine ligand 16)
- PCK2 (phosphoenolpyruvate carboxykinase 2, mitochondrial)
- KLKB1 (kallikrein B1)
- ASGR1 (asialoglycoprotein receptor 1)
- UPB1 (beta-ureidopropionase 1)
- SLC22A1 (solute carrier family 22 member 1)
- HPX (hemopexin)
- PXMP2 (peroxisomal membrane protein 2)
- F13B (coagulation factor XIII B chain)
- SLC27A5 (solute carrier family 27 member 5)
- C6 (complement C6)
- GCDH (glutaryl-CoA dehydrogenase)
- F11 (coagulation factor XI)
- F12 (coagulation factor XII)
- RTP3 (receptor transporter protein 3)
- SERPINA10 (serpin family A member 10)
- ABCG5 (ATP binding cassette subfamily G member 5)
- ANGPTL3 (angiopoietin like 3)
- RGN (regucalcin)
- TTC36 (tetratricopeptide repeat domain 36)
- GYS2 (glycogen synthase 2)
- ITIH4 (inter-alpha-trypsin inhibitor heavy chain 4)
- MTARC2 (mitochondrial amidoxime reducing component 2)
- CPN2 (carboxypeptidase N subunit 2)
- ADH6 (alcohol dehydrogenase 6 (class V))
- SERPIND1 (serpin family D member 1)
- ANG (angiogenin)
- HPR (haptoglobin-related protein)
- MST1 (macrophage stimulating 1)
- ADH1A (alcohol dehydrogenase 1A (class I), alpha polypeptide)
- HAAO (3-hydroxyanthranilate 3,4-dioxygenase)
- CYP4A22 (cytochrome P450 family 4 subfamily A member 22)
- TFR2 (transferrin receptor 2)
- SARDH (sarcosine dehydrogenase)
- C8B (complement C8 beta chain)
- C8A (complement C8 alpha chain)
- HMGCL (3-hydroxy-3-methylglutaryl-CoA lyase)
- RDH16 (retinol dehydrogenase 16)
- PLG (plasminogen)
- A1BG (alpha-1-B glycoprotein)
- HAO1 (hydroxyacid oxidase 1)
- AFM (afamin)
- CFHR2 (complement factor H related 2)
- OTC (ornithine transcarbamylase)
- APOC4 (apolipoprotein C4)
- CA5A (carbonic anhydrase 5A)
- APOA5 (apolipoprotein A5)
- AMBP (alpha-1-microglobulin/bikunin precursor)
- SLC38A4 (solute carrier family 38 member 4)
- F2 (coagulation factor II, thrombin)
- PROC (protein C, inactivator of coagulation factors Va and VIIIa)
- PLGLB2 (plasminogen like B2)
- MAT1A (methionine adenosyltransferase 1A)
- PLGLB1 (plasminogen like B1)
- F9 (coagulation factor IX)
- NR1I3 (nuclear receptor subfamily 1 group I member 3)
- CYP2C8 (cytochrome P450 family 2 subfamily C member 8)
- SLC2A2 (solute carrier family 2 member 2)
- HJV (hemojuvelin BMP co-receptor)
- ACOX2 (acyl-CoA oxidase 2)
- IL27 (interleukin 27)
- APOC3 (apolipoprotein C3)
- PIPOX (pipecolic acid and sarcosine oxidase)
- AGXT (alanine--glyoxylate aminotransferase)
- LPA (lipoprotein(a))
- PON1 (paraoxonase 1)
- ABCG8 (ATP binding cassette subfamily G member 8)
- ADH4 (alcohol dehydrogenase 4 (class II), pi polypeptide)
- GCKR (glucokinase regulator)
- SERPINC1 (serpin family C member 1)
- GLYCTK (glycerate kinase)
- FUOM (fucose mutarotase)
- ASPDH (aspartate dehydrogenase domain containing)
